PFOCR Pathways 2023
Organism: Homo sapiens
Source: Enrichr
Each entry lists genes read from a pathway figure of a published paper.

PMC1143566 F2: DHH, SHH, SMO, SUFU, IHH
PMC6626430 F6: DDX19A, MYD88, DHX36, NLRP3, TLR4
PMC6626719 F3: GSK3B, APC, LRP6, LRP5, CCN5
PMC6627039 F1: NUP98, STAT1, NUP62, IRF3, NDC1, NUP153, NES
PMC4048950 F10: TGFB1, SMAD3, SMAD2, SMAD4, ATM, EGFR, USF2, ATR
PMC6627123 F5: SRC, CRK, FRS2, GRB2, CYP7A1, MTOR, SHB
PMC3117645 F9: NARF, MYCN, PPM1D, DUSP2, ADAMTS18, HBP1, IFI30, CDC42
PMC6627586 F1: SLC25A3, COX17, ATP7B, ATP7A, SOD1, ATOX1
PMC6627634 F1: MYD88, NLRP3, FADD, TNF, MLKL
PMC6627878 F2: BCL2, PTEN, PDK1, JAK3, MTOR, JAK1, IL7R
PMC6627931 F1: IL33, MYD88, LTB, NOX1, TLR4
PMC6627937 F7: FBXW5, SRC, ROCK1, TYR, CDC42
PMC6627996 F2: TLR2, MYD88, CAT, TIRAP, SOD1
PMC6627996 F3: MYD88, TIRAP, IRAK4, CD14, TLR4
PMC3237253 F3: BCAM, CD47, VCAM1, CD36, CD44
PMC6628048 F1: CYP27A1, CYP7B1, CYP46A1, CYP7A1, CYP8B1
PMC6629926 F1: TGFB1, SRC, ARG1, AHR, IDO1
PMC4249256 F5: PC, PCX, CCL20, TRAF6, IGF1, CXCL1, IL17RC
PMC6631457 F8: MAVS, STAT1, STAT2, IRF3, IRF9, IRF7, TYK2
PMC6632497 F5: BCR, MAG, RBL2, SYK, BAD, PTEN, MTOR, MDM2
PMC6635068 F1: RB1, CDKN2A, CDK6, CCND1, CDK4, MMUT
PMC6635480 F1: SMO, BAD, SUFU, PI3, MTOR, EGFR, MDM2
PMC6635885 F2: TGFB1, RYR2, IL1B, CASR, TXNIP, NLRP3, IL18, TLR4
PMC3821792 F2: MYD88, IRAK2, TRAF6, IRF3, IRAK1, IFNG, TRAF3, IRAK4
PMC6636509 F8: MC1R, TRA, DCT, MITF, TYR
PMC6637138 F7: STAT1, STAT2, IRF3, CGAS, BRCA2, IFNAR1, IFNAR2
PMC4555078 F1: EGR1, JUN, CDK6, CDK4, FOS, PTEN, MTOR, EGFR
PMC6637205 F4: CD2AP, TGFB3, TNF, FGF2, TAB1, TGFBR1, CDC42
PMC3032036 F10: A, CRB1, PATJ, CDH1, ASIP, ESAM, L1CAM
PMC6639052 F2: IRS1, NEDD4, PTEN, IGF1, GRB10, IGF1R
PMC7690450 F2: BAD, FAS, BAX, PTEN, HIF1A, BID
PMC6639958 F8: STAT3, IRF3, PBK, EGFR, IFNAR1, IFNAR2, TLR3
PMC6917616 F3: IL33, HPGD, AHR, GATA3, FOXP3
PMC6640697 F13: ITGB1, SYK, MAPK3, PTK2B, B2M, PTPN6
PMC7320018 F6: OS9, STAT3, SEL1L, TWIST1, HIF1A, MFGE8
PMC7029263 F1: LEF1, GSK3B, APC, LRP6, LRP5
PMC6643108 F5: PCNA, MAPK9, CCNE2, FAS, FOS, MET, LAMC2, BID
PMC2633067 F2a: INS2, APC, PXN, ABI2, F2, INS, VCL
PMC5005280 F3: LATS1, TAFAZZIN, NF2, TEAD1, TEAD2, TEAD3, TEAD4
PMC6647277 F6: GSK3B, APC, STAT3, BAX, TNF
